protein N-linked glycosylation (GO:0006487)
Caenorhabditis elegans, WormEnrichr library GO Biological Process AutoRIF Predicted zscore

Set type: genes predicted for the term from their co-expression with genes already linked to it

Genes (200):
pld-1, pitp-1, lim-9, svh-2, lin-18, ifd-1, bam-2, pgp-3, nhx-2, pat-2, F07A11.4, nep-17, acy-3, fard-1, bas-1, ugt-17, lat-2, ptr-13, kola-5, haf-4, hpo-34, scav-6, let-23, jph-1, kin-29,
F56F10.1, pxn-1, spl-3, T04B8.5, sma-10, catp-5, T19D12.6, gei-1, ace-2, gtl-1, kola-2, Y54F10AM.8, clh-1, unc-22, nhr-97, Y47G6A.5, gly-5, bar-1, nep-2, egl-15, C14B4.2, B0303.11, aco-2, cah-5, kcc-1,
AC3.5, aman-3, scav-1, pod-2, dct-6, K05F1.6, nrfl-1, F43B10.1, cest-26, C44H9.5, ipla-7, deb-1, W05F2.4, fbl-1, tax-6, tyr-6, C39H7.4, acy-4, ifo-1, F09B12.3, oac-46, pat-12, wdr-62, irg-7, ifb-1,
ptr-21, plc-1, F21C10.7, vha-15, Y43C5A.2, dlk-1, mans-2, kin-2, F28C1.3, saeg-1, inx-1, smp-2, Y102A11A.3, ctsa-3.1, C27H5.2, itx-1, F21D5.3, F13D2.1, F54D1.6, Y32F6A.4, him-4, math-26, C34F6.10, nhr-31, T21C9.6,
glna-2, itr-1, ctsa-2, nkb-3, F35H10.10, egl-8, F55H12.3, vha-5, pqn-89, unc-82, pes-7, mca-3, egl-19, zipt-13, R09H10.5, pcp-1, cpna-1, eat-6, catp-7, vha-6, ncr-1, kgb-1, mca-2, dpy-31, gon-1,
xdh-1, C14H10.3, acs-5, eff-1, ceh-18, mrp-1, M117.1, unc-36, gcy-28, mth-1, F49E2.2, unc-43, unc-83, K02F3.2, T16G12.1, M04C3.1, atgp-1, unc-68, K04A8.1, epg-3, K03A11.5, eps-8, hrg-11.3, gon-2, zipt-2.1,
tps-1, klp-4, kcc-2, T23F2.2, trak-1, pept-3, C18B2.5, sesn-1, R07E3.1, klf-1, rskn-2, ipp-5, mup-4, T19D12.1, vha-12, gcp-2.1, nhx-4, ncx-2, nep-22, ptr-24, vha-11, ampd-1, frm-3, epg-5, C26D10.6,
soc-2, dnbp-1, fig-1, dsc-4, hir-1, alh-8, mct-4, cpna-2, rga-5, inx-16, F46H5.7, dec-7, tmem-24, ctsa-1.1, ifp-1, pept-1, ketn-1, mlk-1, pcp-3, C15H9.9, Y32F6B.1, F22E12.1, C38H2.2, pamn-1, dpf-1
